# increased noradrenaline level

Organism: Mus musculus (genes given as human orthologs)
Source: Harmonizome dataset MPO Gene-Phenotype Associations
Set type: phenotype
Association: gene-phenotype associations from phenotyping studies of knockout mice
Measurement: association by various assays depending on phenotype

greater than normal amount of the hormone secreted by the adrenal medulla and acts as a neurotransmitter in the sympathetic peripheral nervous system and in some tracts of the CNS; noradrenaline is the demethylated biosynthetic precursor of epinephrine (Mammalian Phenotype Ontology, MP_0012575)

Genes (8):
SLC6A2 PDC KL VAV3 VAV2 RNLS CHGA BRAF

Link: http://www.informatics.jax.org/searches/Phat.cgi?id=MP:0012575
